Organism: Mus musculus
Source: Gene Ontology annotations
Aspect: biological process
Evidence codes: IBA biological aspect of ancestor; IDA direct assay; IEA electronic annotation; ISO sequence orthology; ISS sequence or structural similarity

Genes annotated directly (9):
- Rad9b (RAD9 checkpoint clamp component B): involved in, IBA
- Mdc1 (mediator of DNA damage checkpoint 1): involved in, ISS; IBA; ISO
- Cdt1 (chromatin licensing and DNA replication factor 1): involved in, IDA PMID:12192004; IBA; IEA; ISO
- Tipin (timeless interacting protein): involved in, IEA; ISS; ISO
- Rad9a (RAD9 checkpoint clamp component A): involved in, IBA
- Topbp1 (topoisomerase (DNA) II binding protein 1): involved in, ISS; IEA; ISO
- Timeless (timeless circadian clock 1): involved in, IBA
- Dna2 (DNA replication helicase/nuclease 2): involved in, ISS; IEA; ISO
- Clspn (claspin): acts upstream of, ISO | acts upstream of or within, ISO

Further genes annotated to more specific terms (7):
Donson, Hus1, Ticrr, Hus1b, Nae1, Zfp830, Rad17

GO term: DNA replication checkpoint signaling
A signal transduction process that contributes to a DNA replication checkpoint, that prevents the initiation of nuclear division until DNA replication is complete, thereby ensuring that progeny inherit a full complement of the genome.
Identifier: GO:0000076
Synonyms: DNA replication checkpoint; signal transduction involved in DNA replication checkpoint
Parent terms: is a DNA integrity checkpoint signaling
Child terms with annotated genes: mitotic DNA replication checkpoint signaling (9)
